# PC(18:0/22:0)

Organism: Homo sapiens
Source: Harmonizome dataset HMDB Metabolites of Enzymes
Set type: metabolite
Association: protein-metabolite associations by manual literature curation
Measurement: association by literature curation

Genes (77):
- PLA2G3 (phospholipase A2 group III)
- PLA2G2C (phospholipase A2 group IIC)
- PLA2G4F (phospholipase A2 group IVF)
- PLD1 (phospholipase D1)
- PNPLA6 (patatin like domain 6, lysophospholipase)
- PLA2G12A (phospholipase A2 group XIIA)
- PLD2 (phospholipase D2)
- PLA2G1B (phospholipase A2 group IB)
- LPCAT2 (lysophosphatidylcholine acyltransferase 2)
- PLD3 (phospholipase D family member 3)
- PCYT1A (phosphate cytidylyltransferase 1A, choline)
- PLCD3 (phospholipase C delta 3)
- PLA2G2E (phospholipase A2 group IIE)
- ATP10A (ATPase phospholipid transporting 10A (putative))
- ATP10D (ATPase phospholipid transporting 10D (putative))
- ATP11A (ATPase phospholipid transporting 11A)
- ARFGAP1 (ARF GTPase activating protein 1)
- LRAT (lecithin retinol acyltransferase)
- CHPT1 (choline phosphotransferase 1)
- PCTP (phosphatidylcholine transfer protein)
- BDH1 (3-hydroxybutyrate dehydrogenase 1)
- CLC (Charcot-Leyden crystal galectin)
- PEBP4 (phosphatidylethanolamine binding protein 4)
- ATP8B1 (ATPase phospholipid transporting 8B1)
- PITPNM1 (phosphatidylinositol transfer protein membrane associated 1)
- CEPT1 (choline/ethanolamine phosphotransferase 1)
- SGMS2 (sphingomyelin synthase 2)
- PLA2G4C (phospholipase A2 group IVC)
- PLA2G15 (phospholipase A2 group XV)
- CHKA (choline kinase alpha)
- PLSCR4 (phospholipid scramblase 4)
- PLSCR2 (phospholipid scramblase 2)
- LPCAT3 (lysophosphatidylcholine acyltransferase 3)
- PLA2G5 (phospholipase A2 group V)
- PLSCR1 (phospholipid scramblase 1)
- PLA2G2F (phospholipase A2 group IIF)
- ATP9A (ATPase phospholipid transporting 9A)
- ATP10B (ATPase phospholipid transporting 10B (putative))
- LCAT (lecithin-cholesterol acyltransferase)
- APOA5 (apolipoprotein A5)
- PITPNM3 (PITPNM family member 3)
- LYPLA1 (lysophospholipase 1)
- SGMS1 (sphingomyelin synthase 1)
- PLA2G4A (phospholipase A2 group IVA)
- LYPLA2 (lysophospholipase 2)
- PLA2G2D (phospholipase A2 group IID)
- ATP8B2 (ATPase phospholipid transporting 8B2)
- ATP8A2 (ATPase phospholipid transporting 8A2)
- PEBP1 (phosphatidylethanolamine binding protein 1)
- ATP8B4 (ATPase phospholipid transporting 8B4 (putative))
- PLA2G4E (phospholipase A2 group IVE)
- LPCAT1 (lysophosphatidylcholine acyltransferase 1)
- PLA2G6 (phospholipase A2 group VI)
- PLTP (phospholipid transfer protein)
- SCGB1A1 (secretoglobin family 1A member 1)
- ATP8A1 (ATPase phospholipid transporting 8A1)
- PLA2G2A (phospholipase A2 group IIA)
- PTDSS1 (phosphatidylserine synthase 1)
- PITPNA (phosphatidylinositol transfer protein alpha)
- PITPNB (phosphatidylinositol transfer protein beta)
- ABCB4 (ATP binding cassette subfamily B member 4)
- MOGAT2 (monoacylglycerol O-acyltransferase 2)
- PITPNM2 (phosphatidylinositol transfer protein membrane associated 2)
- PLA2G4B (phospholipase A2 group IVB)
- PLSCR3 (phospholipid scramblase 3)
- ATP8B3 (ATPase phospholipid transporting 8B3)
- ATP11C (ATPase phospholipid transporting 11C (ATP11C blood group))
- PLD4 (phospholipase D family member 4)
- PLA2G12B (phospholipase A2 group XIIB)
- PLA2G4D (phospholipase A2 group IVD)
- PLSCR5 (phospholipid scramblase family member 5)
- PEMT (phosphatidylethanolamine N-methyltransferase)
- PLD6 (phospholipase D family member 6)
- ATP11B (ATPase phospholipid transporting 11B (putative))
- PLA2G10 (phospholipase A2 group X)
- PCYT1B (phosphate cytidylyltransferase 1B, choline)
- PLB1 (phospholipase B1)

Link: http://www.hmdb.ca/metabolites/HMDB08051
